dorsolateral part of m1A
Mus musculus (genes given as human orthologs), Harmonizome dataset Allen Brain Atlas Adult Mouse Brain Tissue Gene Expression Profiles

Set type: tissue
Association: gene-tissue associations by differential expression of gene across tissues
Measurement: gene expression by in situ hybridization

High expression (82):
ACTBL2, UBQLN2, IFNA4, SLC12A5, WDR73, CXXC4, MRGPRX4, DYDC1, CPLX3, SOX14, ANGPT4, PRSS27, PFAS, PPP1R35, GIPC2, PRKAG3, OPLAH, PIGC, FAM3B, LRIG3, NHERF4, EDEM3, SAMD11, MINPP1, SEMA3F,
MAB21L1, DDO, HAUS7, PLAC8L1, RUMY1, APOH, NEU3, CYSLTR2, RDM1, KAT2B, SMARCD3, ELMOD2, LITAF, SP1, PLXNA1, NUP35, BCLAF3, FAAP24, EDNRA, PFKFB1, ATP7B, NETO2, RNF144A, TCEAL7, MEI1,
RASGRP2, TNFRSF11A, POFUT1, TKTL2, HYKK, DEPDC1, TRIM6-TRIM34, VEZF1, EPHB1, NPNT, ELP4, GPR33, RXRG, YEATS4, KEL, LRRC3C, GBP2, ANXA1, H2BC18, FAT4, BNC2, AGO3, CASP8, ZNF467, ZNF692,
LRRC19, MRC1, ASGR2, CAVIN1, LHX9, C2CD4C, ANKK1

Low expression (257):
GLS, GASK1A, CDCA7, CLPTM1L, COQ8B, MNX1, PGLYRP3, RNF224, WEE2, SYT4, PRR15L, APOL6, TSR3, SRPX, JMJD8, DNAJA4, EARS2, TFF3, PLBD1, EGF, DNAJC16, ACTN4, GOLGA4, SMG5, YAP1,
NADSYN1, SRBD1, SLC13A1, EXOSC6, ELF2, AURKB, PGLS, PRC1, SPACA1, TP53INP1, ZXDC, ENTPD8, GRIN3B, SYCE1, ACVR1C, AKR1B10, NAPEPLD, C19orf47, NUF2, MEP1A, GNPNAT1, ENO4, ZBTB48, RNPS1, LMX1B,
RAB3B, DPH7, DPEP1, LIPT1, RBM11, FGF3, NUP43, ARF3, WDR41, GLB1L2, TMEM39B, SNRNP27, BNIPL, NFU1, DCAF10, DPM3, TFPI2, ENOX2, LARP1, APH1A, PTPN7, MACIR, LRRIQ4, MYO5B, COX4I2,
CDC42BPG, IL17F, LAPTM5, FBXO8, LAD1, GCC2, ZFP42, ASCC3, ISLR2, CHCHD5, IFT52, ALDH1L2, THOP1, NFE2L2, ZHX3, RABL2A, SRMS, EFHD1, TNFRSF8, NKAIN2, LIAS, P2RX3, TRMT6, NUCB2, SNX8,
TERF1, VPS54, TMEM9B, ETAA1, GABRP, CNOT1, ZNF488, SLC22A14, NAA16, ACADS, IL4, RCCD1, DSC2, MIA2, C1QTNF6, SLC22A24, HSD3B7, RPS13, HARS1, OSGIN1, SMIM8, RFC4, PCDHB14, NMB, SHROOM1,
PLET1, CASS4, CRH, SPRYD4, RPL7L1, CLDN14, AIMP2, CXCL10, STK4, POLR2B, PAFAH2, NCSTN, SLC40A1, ZBTB14, MRPL32, TTC12, PAICS, PLIN1, TRAPPC3L, TBXAS1, YBX1, KLHL15, PRPSAP1, TMEM79, DNASE1,
KISS1, THRA, CEP68, TPP2, RWDD2B, CDC34, RNF138, CMPK1, SLC10A7, GLMP, GPR35, MCRS1, CRTC2, DPAGT1, RALA, TOP3B, IRF6, DERA, ENTPD5, PPP1R3A, AP4M1, TGFBR1, FGD2, ABHD5, GPR84,
ASPM, LMO7, LMBR1L, TMEM101, BACE2, OR2T8, SLC2A10, TMEM53, RPN1, ADI1, EIF2S1, DBH, IL1A, TAPBPL, TOR4A, GPR65, ACACB, RETREG1, CIAO2A, CLDN8, SERP1, UNC119, OMA1, ACADSB, KIF26A,
G3BP1, CFAP418, SHQ1, PIBF1, AQP1, BARD1, RMND5B, OOEP, IKZF3, L2HGDH, GNG4, MRPS12, ISG20L2, DCAF5, RALGPS2, BMP1, DNAH10, VPS13C, LRAT, FOXA3, WBP4, PARP9, NR5A1, ZFAND5, BUB1,
IFT70A, CASP6, ADAM2, MLF1, OS9, ASCC2, USP48, CAMSAP1, BLOC1S1, SLC26A8, BHLHA15, GTF3C5, STEAP4, TAS1R2, ILKAP, MGAM, DDAH2, B3GNT8, FFAR2, LCMT1, TMEM87A, KICS2, FAM53A, TECTA, FBXO6,
NELFE, LIMK1, USP16, GPR45, SMIM20, RIN2, UGT1A3
